# beta-catenin-TCF7L2 complex

Organism: Gallus gallus
Source: Gene Ontology annotations
Aspect: cellular component
Evidence codes: IEA electronic annotation

A protein complex that contains beta-catenin and TCF7L2 (TCF4), binds to the TCF DNA motif within a promoter element, and is involved in the regulation of WNT target gene transcription.

Genes annotated directly (3):
- A0A8V0YCN1: part of, IEA
- CTNNB1 (catenin beta 1): part of, IEA
- TCF7L2 (transcription factor 7-like 2 (T-cell specific, HMG-box)): part of, IEA

Identifier: GO:0070369
Synonyms: beta-catenin-TCF4 complex
Parent terms: is a catenin-TCF7L2 complex; is a beta-catenin-TCF complex
